Organism: Homo sapiens
Source: miEAA, miRWalk Organs mature

microRNAs (22):
- hsa-let-7b-5p
- hsa-miR-101-3p
- hsa-miR-141-3p
- hsa-miR-145-5p
- hsa-miR-146a-5p
- hsa-miR-155-5p
- hsa-miR-192-5p
- hsa-miR-195-5p
- hsa-miR-198
- hsa-miR-200a-3p
- hsa-miR-203a-3p
- hsa-miR-21-5p
- hsa-miR-217-5p
- hsa-miR-26a-5p
- hsa-miR-27b-3p
- hsa-miR-33a-5p
- hsa-miR-34a-5p
- hsa-miR-451a
- hsa-miR-532-5p
- hsa-miR-603
- hsa-miR-758-3p
- hsa-miR-769-5p

microRNA set: Macrophages
